Organism: Danio rerio
Source: FishEnrichr library GO Biological Process 2018
Set type: genes annotated to a Gene Ontology biological process

Genes (10):
hsc70, hsp70, hsp70l, hspa13, hspa14, hspa5, hspa8, hspa9, si:ch211-199o1, si:dkey-4p15

Set: cellular response to unfolded protein (GO:0034620)
